Hartnup disease
Xenopus tropicalis, Alliance of Genome Resources disease annotations

An amino acid metabolic disorder that is caused by abnormalities of the renal tubules and is characterized especially by aminoaciduria involving only monocarboxylic monoamines, a dry red scaly rash, and episodic muscular incoordination due to the effects of the disease on the cerebellum.

Identifier: DOID:1060
Synonyms: aminoaciduria, Hartnup type; deficiency of tryptophan oxygenase; Hartnup disorder; HND; neutral 1 amino acid transport defect; neutral amino acids transport disorder
Parent terms: is a Renal Aminoacidurias; is a Metabolic Brain Diseases, Inborn; is a Amino Acid Transport Disorders, Inborn; is a amino acid metabolic disorder
Evidence codes: IEA electronic annotation

Associated genes (1):
- slc6a19 (solute carrier family 6 (neutral amino acid transporter), member 19): implicated via orthology, IEA based on SLC6A19 (Hsa), Slc6a19 (Mmu)
